Regulon: bZIP16 binding targets
Species: Arabidopsis thaliana
Database: Plant Cistrome DAP-seq (O'Malley et al. 2016)
Family: bZIP
Product: basic region/leucine zipper transcription factor 16
GEO sample: GSM1925792
Assay: DAP-seq on PCR-amplified, unmethylated leaf genomic DNA
Peaks: 6664
Target rule: peak summit from 1,000 bp upstream to 200 bp downstream of the gene start

Genes with a peak near their start (3272):
AT5G54760, AT3G15550, AT2G22880, AT1G61780, AT3G11590, AT4G09620, AT5G66052, AT1G08890, AT2G01920, AT5G47590, CID6, AT3G51360, PTF1, AT4G10970, SSP5, ATH13, CSTF77, AT3G02960, AT4G16190, AT3G02335, UGT85A3, EDR2, HMGB4, AT3G02480, LCBK2,
GPT, FRO3, AT1G07870, AT2G41090, SEP2, AT2G30820, AT3G50650, AT4G31115, PRR5, AT1G51560, AT5G38520, UMAMIT9, AT3G11770, AT3G61670, AT3G05390, UXS3, AT2G31580, TPPH, TPPE, AT5G01350, AT3G16851, AT2G46520, AT5G16470, SLK2, AT3G62097,
CNGC19, AT5G64780, AT2G36632, A/N-InvC, FMO GS-OX4, EMB2766, AT3G07940, FLC, SIB2, FMO GS-OX3, AT3G20340, AGO1, AT5G10504, SRS5, AT3G54500, AOR, VRN5, SIRANBP, AT2G03740, PRR9, AT3G06868, HVA22B, TBL13, AT1G42440, AT3G56920,
AT1G18940, AT1G17615, AT1G77250, AT1G07210, BOR5, AT1G04290, AT1G21950, MIPS1, HUB2, AT1G18773, NTL8, AT2G11522, AT2G01900, AT5G44590, ERS, GRF9, NAC2, AT1G64130, AT1G03810, AT5G24940, AT4G09120, AT3G23060, AT1G14020, XERO1, AT1G69480,
AUR2, AT1G77290, AT5G41780, AT2G14710, AT2G25460, ftsh7, AT4G03827, CRL, AT3G13510, AT5G64980, SRF3, AT2G35260, UBC18, RMA2, AT3G62140, AT1G26790, AT3G07150, AT4G20250, AT1G74450, AT4G17718, AT1G73580, AT1G78020, AT4G14900, AT2G36200, AT3G62060,
MYB12, AT3G20015, PRA8, AT1G15740, WRKY2, AT4G21020, AT3G49307, BMY3, ABCB21, EMB3147, AT3G10680, AT4G15080, BZIP25, CRU3, AT4G23420, KIN2, IGMT5, AT5G50801, AT1G49680, AT1G07830, SHY2, SQE6, AT4G08868, AT4G35170, CDT1A,
DGAT3, AT4G33080, MYB3R-3, ABCF5, ATSDI1, PGM, AT1G54050, AT1G67792, PIRL9, AT5G57820, AT3G49310, AT1G30640, GTE8, AT5G01420, AT5G65205, AT5G52980, AT3G53830, AT3G52220, AT4G16550, FTSH8, MAPR4, AT4G33550, IPK1, AT4G38950, CRF4,
AT5G34870, ABCG38, SDG14, AT2G32415, AT5G47420, AT5G16500, LFY, SUVH9, SKP2A, AT3G45820, AT3G57540, AT4G21260, AT4G08876, POR C, AT1G15140, AT2G07200, AT3G16117, AT3G09470, AT3G59490, AT5G16090, AT4G38060, AT1G77220, AT3G03456, AT3G56050, AT5G10745,
AT3G55940, AT5G51340, EMB2421, AT4G29905, SBP1, AT1G55820, ADK, AT1G60380, AT1G26690, AT3G04830, AT5G23330, AT5G41050, AT3G58060, AT3G50651, PMAT1, AT5G67410, CYP81D4, AT3G29310, HA3, AT5G24750, CRR3, AT5G15420, AT1G09483, POP2, AT2G19940,
CS26, MIOX2, AT1G30170, AT1G19970, RCA, AT1G70160, AT3G55930, AT5G63680, AT3G24929, AT4G11350, BHLH92, AT1G13940, AT5G13140, HIS1-3, AT2G28390, AT5G05220, AT1G04501, AT4G14720, MSD1, MSH4, AT5G47380, AT3G57570, NF-YB3, AT3G61090, AT5G65300,
LAP6, PSAL, RH20, AT4G15545, AT5G42680, GLYI4, PDIL1-6, AT3G63290, PYE, AT3G03160, AT4G03610, KNAT4, GolS3, AT1G66130, AT5G65120, AT3G18860, SLK1, AT2G47740, CYCP2;1, IPK2a, SRPK4, AT3G14340, AT3G49220, NFC5, AT5G15570,
AT3G14160, AT2G15020, AT5G22450, PUB19, MCM10, AT1G57540, AT5G03320, MYB105, DDL, ARA12, PQL3, NAC046, KUP3, SBH2, AT1G70650, PSAE-2, AT5G41170, AT4G14310, ABIL1, EXLA1, AT1G18610, RPS15AD, MPC, COR413-PM2, AT5G15560,
AT2G44300, CLT3, AT3G49051, ETC1, AT5G02570, AT5G25240, DCL4, YCF37, AT5G41774, AT4G24100, AT2G48130, AT1G52615, ABCI21, CLPP5, AT5G45740, AT1G52342, ATCSA-1, AT3G62590, AT3G12390, AT1G27150, ANT1, AT5G16810, AT3G49796, PAP24, AT5G43540,
AT1G74370, H2AXA, AT1G03440, GH9A1, ARP8, UNE18, AT1G27930, AT3G18950, AT4G09432, AT3G26610, AT3G27470, AT2G23120, AT2G27330, AT1G15800, AT2G47660, TBP2, AT4G03150, AT3G24517, IMPA-9, AT4G32480, AT2G41312, MS5, AT2G33640, NAC048, CALS1,
AT4G01865, AT5G05965, AT5G39520, AT5G18460, GAMMA CA3, AT4G10940, HGO, CPK30, AT4G36820, AT5G37910, AT1G70480, CLC-E, AT3G25160, HMGB2, AT4G26630, AT3G07350, AT2G17295, AT1G11230, U2AF35B, AT3G12970, AT2G46535, AT4G32050, VAB1, AT1G05520, AT1G76600,
AT5G61530, AT1G75590, AT3G15420, AT5G57790, AT2G27590, AT3G26910, ATP-PRT2, AT1G80380, EXPA16, AT5G52960, HCF208, AT5G58100, RLP29, ECIP1, AT5G18850, BEL1, CDF3, AT1G55590, AT5G53220, AT5G09370, UGT71C4, AT3G62110, NAD-ME2, PTAC2, RLP26,
AT2G44660, AT3G12470, AT3G07260, ENODL2, AT1G47395, AT1G67700, NDB2, STE1, AT5G16110, AT1G54200, AT4G17560, TES, NF-YB5, AT3G55570, AT2G41250, LHCB5, AT5G16375, APS1, SCO1, NodGS, AT4G32030, MRL7-L, ABCI20, TPS7, TKL,
LON2, AT3G01060, PYL10, AT3G05858, GSTF8, CLH1, ABI5, AT3G54440, GATA7, AT5G27238, RVE1, SDC, LBD4, BRCA2(IV), UGT78D2, AT3G60200, PDIL1-1, AT4G26450, AT1G32410, UGT73B5, AT1G34340, AT1G71840, AT1G58265, AT3G56020, AT3G02315,
RBL, G4, AHL18, AT5G24580, NDA1, SYP73, AT1G04500, JAC1, AT1G68650, AT1G19210, AT1G27480, PHT4;2, AT3G03680, SDH2-1, AT1G75800, AT1G51860, TET2, CAX9, AT4G00085, AT4G18940, AT3G24615, RIPK, PDC2, AT5G24810, AT5G45745,
P58IPK, AT5G17660, AT1G20070, AT1G24530, NRAMP4, PNC2, AT3G26935, FRS6, AT1G64385, AT4G29000, PSAH-1, WRKY57, AT1G30974, AT5G56100, ATK1, AT5G52990, AK3, AT2G42910, PDIL2-2, TET3, AT2G28720, AT2G17920, AT3G20690, AT1G48830, LIG6,
IPT1, OSB1, SBH1, AT3G05400, MAF3, AT1G31150, LPR1, ACX2, AT3G17530, AT1G76570, AT2G34990, AT1G04200, BIP1, AT1G11380, AT1G71080, ECP63, AT2G13510, PMEPCRF, AT3G28590, TOM2A, AT1G52695, AT3G51990, AAE14, AT1G20230, ALP,
AT3G47341, PIL6, CLPB3, AT1G68620, AT3G14060, MAN6, ABCI19, PRR3, FKBP13, TRM5, AT1G10640, PRA1.A1, AE7, TBL36, AT4G33310, AGT3, AT1G54840, AT3G51470, HTA7, BRU6, PYL7, AT3G12385, NF-YC9, OPT3, SK13,
XRCC4, LPPgamma, AT2G23171, EMB1135, AT3G45830, AT1G61200, ACD2, CIPK22, ASIL2, AT5G47490, AT4G00700, AT4G19140, RDR1, AT1G48840, PIRL4, AT3G59200, AT5G24970, TRFL6, SPX1, AT4G36245, PSBX, AT4G09850, AT3G18170, AT3G09505, AT4G39130,
AT4G40070, AT1G48660, AT2G30000, AT1G62420, ANTR2, AT1G47980, BBX30, WNK6, AT1G75810, AT3G21781, XTH6, AT1G21440, AT1G29310, ACR8, AT5G65360, AT1G08210, SCRL1, AT2G44580, AT2G02620, AT2G33250, AT4G24530, AT1G22430, smB, IRX14-L, MAP18,
AT5G52430, AT2G37780, AT1G19396, CAC1, BAG7, AT1G12120, AT4G24920, AT1G48960, AT2G36580, AT4G24480, AT3G51540, AT1G62305, AT5G15175, MLO4, DIN10, AT1G73875, VHP2;2, AT5G11560, FMO, AT5G53490, TOM3, FBW2, EXO70H3, AT3G45955, CSY3,
SmD3, AT4G39420, AT1G73860, AT4G26910, AT2G01422, RABG3E, AT1G19140, AT4G33625, AT1G28530, FHY1, RBOHB, RHD1, AT3G54360, MIR825, AT2G04845, AT5G51830, AT3G05600, AT3G32905, AT5G10990, AT1G19330, AT3G15290, MBD7, AT5G17233, ENODL7, SWEET16,
RABA2D, FLR1, AT2G13720, AT4G36700, AT1G18090, COR413-PM1, AT5G57785, AAE7, PBP1, HAOX2, AT3G30460, AT5G27760, AT3G49840, AT5G45660, AT5G55135, MIOX1, VPS54, AT2G45910, TBL45, MKK10, AT1G56220, AT1G61240, SKIP2, UGE5, RIBA3,
TTG2, AT2G46850, CAT7, AT1G64120, AT2G39870, GDPD5, AT1G15320, AT1G19710, AT4G01671, AT1G15180, AT1G56180, AT3G53650, CBF4, NPC6, AK-HSDH II, BUG22, BIP3, AT1G29560, MPK7, MTM1, AT2G16940, PAHX, AT5G26010, AT1G11010, AT2G16676,
AT3G43110, AT4G38810, AGL21, AT5G67140, AtS40-3, PORB, AT1G07280, VAMP712, ABCA9, XLG2, AT5G03905, AT4G08270, AT3G23080, ATXRCC1, AT4G36600, AT2G22145, AT3G19540, AT2G02410, AT5G55505, AT4G29960, AT1G32160, UMAMIT11, AT2G33180, AT1G72140, AT4G08230,
MEF20, AT5G64170, AT5G19940, RALFL19, UGE2, AT3G06750, NAC083, AT5G12940, AT1G52343, SULTR1;2, MAN7, AT1G50450, ASG4, AGL44, PEN3, AT5G48530, AT5G49440, AT5G51880, AT3G22970, AT1G06000, RABA4a, SMO1-2, AT1G50440, AT1G79160, NAMT1,
AT5G14370, PHS1, PP2A, TAF8, CRN, SPD1, AT5G14480, AT2G41790, BRG2, KNU, AT5G10730, AT1G78150, ATS3, AT1G74840, ARF19, CYP71A16, NFD4, AT2G28200, THI1, ENODL16, AT5G45630, AT2G19796, PCAP1, ADF3, AT1G75090,
SGR2, ABF3, AT3G09550, AT4G28140, AT2G47720, AT5G58090, ACA2, AT5G55660, UGT76C2, AT5G49560, NYC1, GIF3, TBL19, CSLD1, AT2G44320, AT5G64880, AT2G33350, AT4G20700, SWEET10, AT2G19790, AT1G52510, AT1G74730, SNRK2.7, AT3G56810, AT3G58140,
MIR172b, AT5G58150, KUP5, UGT87A2, AT5G10410, AT4G40011, AT4G02555, AT2G44920, AT5G43550, BRM, eIF4E3, AT5G19300, AT5G53050, LSF1, AT1G23440, SK20, AT3G45460, AT2G21300, AT4G32080, AT1G61370, AT5G18380, GLX1, AT1G74770, AT3G63480, TET14,
AT1G11970, TBL27, AT2G46170, TPPF, QQS, AT1G22930, AT4G34840, PGIP2, AT1G33102, AT2G17680, SDN2, AT1G53950, AT5G57345, AT2G40120, AT2G24410, AT1G55365, AT3G16120, AT1G72020, AT1G28640, AT3G13882, ZAT, WCRKC2, AKR2, AT5G55950, RSH3,
AT5G15510, AT2G40480, AT3G17520, SRF2, AT1G72500, MBD8, PIN4, YLS7, scpl17, AT2G04850, CAT2, MYB73, GBF1, AGT2, AT5G21940, PRF5, IDD1, A/N-InvB, GAMMA-H2AX, NF-YB2, BT1, AT2G15695, AT5G10070, AT1G19680, PMSR4,
AT1G19840, AT4G32750, AT2G19310, MEB2, ARP5, HFR1, TROL, AT3G21670, AT3G17250, AT2G34740, AT1G22750, SIR, AT2G20780, PAA2, AT1G09400, AT2G32020, PFK2, NF-YB8, AT1G67480, AT3G02030, AT4G23910, AGP1, AT1G56710, AT4G08240, AT1G20170,
SHD, AT1G80550, AT5G47190, AT1G22860, AT1G18680, BBX32, AT3G50020, PIP1A, AT4G00695, AT3G13980, EDL3, AT5G44860, ETP1, TIM10, IMPA-6, VTI1B, AT1G34060, AGL91, AT1G25400, AT4G07950, RABA2b, AT3G62260, AT1G79950, EME1B, GBF2,
AT5G03140, AT1G70950, AT5G23470, ATBETAFRUCT4, AT3G24180, AT4G15660, AT3G59580, CNX3, AT1G69460, ERS2, AT1G27420, AT1G19310, AT5G11700, AT1G19650, UTR1, FBS3, CLE40, SNOR37-2, AT5G29210, PI4K GAMMA 4, RPS18C, AT2G06908, PFA-DSP3, AT1G14040, NRAMP3,
TPS11, AT3G61420, HCF136, PnsL2, MCA2, AT3G52690, NEK6, REN1, AT3G56330, AT3G47010, AT1G07590, AT1G12451, AT1G64618, MUR3, AT1G75620, LHCB4.2, AT5G65130, CSD1, AGL71, ATPC1, AT5G63380, GGT1, BPS2, HAOX1, MAPKKK13,
RTNLB13, AT4G11405, MSH7, AT5G39570, ABCC5, AT5G56190, DMC1, AT4G11876, AT3G24780, AT3G58640, AT3G54366, ACYB-2, CYSA, AT4G17280, PP2CG1, AT5G44540, WAKL4, scpl31, KMS2, AT1G74448, MYB107, PSAH2, AT1G64050, RS31, Hsp70-2,
AT1G02660, AT5G39090, AT1G71090, FUT3, AT3G22440, AT1G55960, PRS2, AT1G28820, AT2G45730, BBX19, AT1G66553, CAP1, BAM1, AT5G66053, AT3G03790, AT3G11560, GulLO5, AT5G03495, AT5G42610, AT3G12502, ACC2, AT5G03285, UBC32, AT5G64970, SYTA,
CRT1b, AT3G11100, LP1, AT4G37240, AHG1, AT4G39986, AT2G43320, AT1G73560, TBP1, GSTL3, AT2G24360, AT1G63420, BGLU44, AT3G56360, ATRAD17, AT4G18335, SD3, AT5G47020, AT1G04320, AT4G11320, PRK, AT3G03150, ABCF1, ALIS5, AT1G71350,
AT1G53400, AT1G30430, AT1G19880, AT1G12423, BTS, AT3G07470, PDS1, NAC086, ERF4, AT1G23750, GPX5, AT1G23070, AT2G45840, AT4G20690, HXK2, RAB18, AT5G47400, SCL8, GSTF3, SYP23, AT2G22241, p24beta2, AT5G45700, AT2G30766, AT2G30810,
CAB1, AT5G10190, AT5G43770, AT1G72410, CH1, AT5G63630, TSPO, AT1G30690, NAC069, AT5G25430, IAA19, AT1G52050, AT5G55640, AT1G76290, AT4G18580, TPPG, AT2G41870, AT2G33630, AT1G19980, AT1G12030, AT4G38940, ROC7, RBCS1A, CRT1a, AT1G54850,
EXL3, AT1G77370, AT1G04140, AT1G53340, BRG3, AT5G11870, Tic62, HCF107, NPY3, AT5G47920, AT1G09460, ASP3, HIRA, WRKY47, HTA12, ENODL11, AT2G37480, AT5G04090, AT4G32285, NTMC2T2.1, AT1G51400, PAP18, AT5G17460, AT5G06220, AGP9,
ftsh9, AT5G64790, AT1G73050, AT4G18080, SEC, AT3G15640, CRF1, BBX29, AT5G17670, AT1G13640, AT4G18150, AT1G19000, AT1G18770, SS3, LHB1B1, ACBP3, ZFHD1, SDR3, AT2G03700, MBF1C, AT5G24980, AT2G42750, AT2G47710, AT4G35080, AT1G75530,
AT5G35460, CCB3, AT1G14010, AT2G42560, AT1G21770, CLT1, AT1G49490, ABCG25, AT3G01580, ASIL1, AT1G37007, AT3G03100, AT1G79150, NADP-ME3, AT3G13040, AT5G15190, AT5G58800, AT2G05430, AT1G49330, AT4G00990, MSRB1, CAM2, AT5G55508, AT5G02280, Fes1C,
AT5G53820, NAC032, AT4G29390, GH9B16, AT1G75600, UMAMIT13, AT3G22968, MKP2, AT3G54000, AT3G01572, GSTU7, IREG3, AT2G21430, WRKY8, PGAZAT, AT3G57060, AT1G70420, AT5G24820, AT1G19660, COR413IM1, AT1G75760, AT3G56140, AT3G46870, ATP3, AT3G51200,
AT1G34040, AT3G15450, PDIL1-3, AT1G47400, AT3G15251, AT5G02970, AT3G53402, AT4G02550, U3D, MPK15, AFP1, AT2G45300, AT4G12170, AT1G49870, AAE3, AT4G33980, UKL3, AT5G44060, NAC062, AT5G04070, AT5G02090, AT5G52495, TIFY10B, CHR5, ALDH3I1,
AT5G61820, PUM18, HSFA7A, RPN12b, SRS, AT5G59990, AT5G26840, SWP, AT1G19490, ABC4, AT5G20050, cPT1, AT3G52060, AT5G59960, CALS5, AT1G33590, AT3G63070, RLP16, LCR60, AGY1, AT1G21510, AT4G01880, AT3G29720, AT3G02320, AT2G31940,
DJ1A, AT3G16300, AT1G50920, AT3G10250, BZR1, AT3G54130, AT2G39851, FC2, AT5G39350, AT5G58160, AT1G75490, NdhL, AT2G30100, AT3G30235, AT3G06570, AT5G53260, OTP81, AT4G01670, AT1G06120, ABCB27, AT2G31820, AT5G33390, AT3G59780, HVA22K, AT1G31410,
HLS1, AT1G72030, AT3G13130, CRF3, AT1G77810, AT2G04190, AT1G27330, PLPB, AT5G59260, AT3G51000, AT4G19380, RGP2, AT3G08890, AT2G44730, AT2G37478, AT4G14620, AT3G01850, AT1G52590, AT5G22190, AT3G27870, SIP1, LPPepsilon1, AT1G03290, AT1G33612, AT5G61670,
AT1G52600, LBD1, AT5G04000, AT2G24205, BETA-TIP, AT5G26990, AT5G66660, AT3G49140, TBL41, ROC5, Lhca6, AT5G59740, AT5G17040, AT4G05475, AT5G65370, AT3G45230, AT5G43870, AT59, AKR4C10, XTH10, AT5G11980, AT3G01590, BBX27, FBH3, HOG1,
AT3G17480, AT4G12130, RHL2, AT3G02340, AT1G23200, AT2G34250, AT2G36630, AT3G16175, AT3G63210, AT4G14490, EMB2279, AT5G50460, HSFA1E, AT2G46300, BCDH BETA1, AT1G03270, PUB24, AT3G55573, MES8, CDF2, EP3, PLDP2, GRP2, AT1G74929, AT4G25692,
AT3G61826, AT2G34950, GSTF6, AT5G07760, AT3G49440, emb2171, AT2G45590, PDIL2-3, LEA4-5, HCF244, RPL27, GSTZ2, TRFL1, AT2G43240, PSB29, RPE, AT1G52325, XT2, AT3G61930, AT3G53380, PRA1.F1, AT5G55440, AT2G36571, AT1G44820, PLDGAMMA2,
HIT3, AT3G15180, RABA4B, AT1G15150, GATL2, ZFWD1, AT1G55440, ZR3, TOC1, CDPK6, AT4G16630, AT5G49700, SAR1B, SQS1, AT2G34460, AT3G12210, SAC9, AT1G13820, ACR7, UBC16, AT3G03440, AT1G11880, AT5G53910, FLA18, AT4G12005,
ETG1, AT3G46450, AT4G01130, RUG2, ACR6, AT2G46630, AT1G18950, SPS3F, AT3G53850, AT1G53025, AT5G18180, AT3G09870, AT5G27460, AT1G20030, MIR408, AT4G33467, AT5G17750, AT2G43120, AT3G24614, BAG1, DGD1, BTI3, AT1G12530, AT2G36030, AT1G03890,
AT3G28770, CAM3, AT3G03170, AT5G51150, AT3G59660, MGH3, TRM34, AT4G17720, SEN1, ELF4-L1, AT5G51980, SAL1, AT5G45790, AT5G02430, TTL, CO, AT1G09520, AT4G27415, AT1G01940, ORC1A, FBS1, AT3G05260, AT5G55507, AT4G25620, NFU1,
AT1G59950, COL5, AT1G54700, AT5G40340, AT5G01881, CXIP4, NAC076, CESA10, AT5G13100, NdhO, MYB122, AT3G45310, AT1G65870, AT5G58620, AT1G44000, AT4G16155, AT3G06670, ERF10, IMD2, MEE62, AT3G14067, AT5G45840, PID, AT1G21050, AT4G08949,
RPC14, AT2G39270, SSI2, AT5G64320, AT4G35850, AT1G19230, AT5G46870, ATTRX4, AT5G02960, AT1G27990, AT5G18320, AT2G35280, AT1G80230, NAC050, AT1G78250, GBF3, AT5G14500, AT3G17365, AT1G73885, ISU1, ALS3, ZIFL2, PSBP-1, AT4G39615, ARPC3,
AT5G66650, AT5G66740, AT3G47080, AT1G49952, CPK15, PIP5K6, CRF5, AT1G73390, AT1G75200, EMB1025, AT1G19320, AT3G01570, RANGAP1, BIM2, AT3G08650, UVR3, AT4G31310, AT5G50361, PEX12, AT5G37650, CBF1, IDH-V, STY8, AT1G20816, CHY1,
AXR3, SDH2-3, SBE2.1, AT1G52618, scpl20, OTLD1, AT3G11395, AT3G09405, AT4G05070, CYTC-2, AT3G06590, AT5G61520, AT3G05685, AT1G32710, AT1G16500, YSL6, AT1G53935, AT3G54802, TAT7, AT5G66480, PGR5-LIKE A, AT1G79520, UMAMIT22, AT4G22730, AT4G28025,
AT3G10415, AT5G24155, AT4G23620, AT2G05160, CHR4, AT4G05470, AT1G55140, AT1G50270, AT3G19035, LEJ2, FIP2, AT4G04260, GTE2, MEE65, AT1G80850, PSBR, CRD1, AT1G15810, AT4G37220, AT5G66800, UCP3, AT3G15430, LHCB2.1, EXPA9, AT3G46630,
SS1, AT1G07500, AT3G22090, AT5G50140, PYR4, AT4G10730, AT1G20940, AT5G49120, ASN1, AT3G10510, AT3G05700, WNK3, AT3G29305, AT3G09480, ORC2, ABCA10, DER1, scpl1, AT1G08170, AGL92, THH1, NMD3, PSAK, AT1G53163, HCEF1,
AT1G63860, BT2, AT5G05200, AT3G15140, NF-YC11, AT3G51890, AGD7, ABCG34, FER4, IBR5, CNI1, AT2G44770, SIP3, AT5G66810, MDAR1, AT4G14420, AT3G51530, HB-7, ATCAD4, AT2G39865, AT3G03620, AT2G41710, AT3G44950, AT3G56370, AT5G25280,
AT3G51980, SDF2, ARD4, AT2G45412, AT5G04250, AT3G56350, DHDPS2, AT5G16200, AT3G18362, AT5G11090, AT5G49540, PRA1.B3, AT1G33970, PEX11D, AT1G09600, HSA32, AT2G43480, AT5G03330, MT2B, NET3C, AT5G66010, AT1G76240, AT2G09990, TPC1, AT5G05370,
BEE1, ALG3, AT3G05430, THIC, AT1G78230, PAP16, SSP4b, AT3G09670, AT5G52580, PAO2, NAC096, AT5G10390, PDV1, CYP71B4, AT5G02220, CPA, AT4G12210, AT1G07820, AT5G10740, AT3G52070, FdC2, AT1G24580, AT4G21930, AT4G30830, AT1G45110,
CYCD1;1, AOC3, AT3G48770, AT5G40290, EMB2453, RAB1C, TOC132, HCF109, IRX14, AT4G36980, OLEO1, RTFL17, AT4G31340, AT4G21010, BAM4, PUB9, AT2G31271, EB1B, AT5G24060, AT5G64870, LCV2, ARLA1C, AT3G15520, BGLU25, AT2G24550,
AT5G46874, AT5G50230, TTL4, Phox3, GAMMA CAL1, AT1G20270, AT5G43830, AT3G13670, AT2G37585, AT3G60690, ERF15, POD1, AT1G76020, HHP2, AT5G63700, AT2G35250, SUC5, AT2G38820, AT5G54210, SEF, AT5G63620, EPR1, RRTF1, AT3G45950, ANNAT1,
UNE5, AT3G53400, GBSS1, AT1G71000, AT3G22490, TH1, AT5G15430, GUT1, AT4G22820, SKIP16, AT3G04820, AT1G05340, CRR21, AT5G41761, AT5G15910, AT1G64600, HTB9, AT1G69470, ABCB23, AT1G74780, PLAT1, AT4G27980, AT1G20970, FLA9, PEX22,
AT2G15960, AT1G27350, BOA, AT5G54860, AT5G28262, AT4G21310, ATPD, DWF5, UGT75B1, VPS46.2, AT1G78910, AT1G62870, AT3G30230, AT3G56570, PLP3b, AT2G19400, PRR7, AT3G02400, AT1G75170, OEP6, AT4G30780, ATLP-1, SAG20, AT1G16790, PRN,
EXL2, AT5G04460, AT5G22820, AT2G25890, FH6, AT5G43100, LUP2, AT3G14595, AT2G44330, AT5G20190, AT4G14622, DML2, AT2G36145, AIR12, AT5G40945, AT2G15320, DGK1, AT5G24130, CYP97B3, AT5G54540, DOF4.7, HVA22E, GPX6, AT3G53365, ERF12,
AT5G02660, ATGSTF13, AT1G20691, HB17, BRXL4, AT3G50895, GTE7, AT1G53620, AT4G03010, AT2G37240, CEJ1, AT2G38905, AT4G00090, ASG3, AT3G50380, NAC047, AT1G19394, AT4G35720, AT4G30630, AT5G33421, DUF4, CaS, AT1G69570, MYB77, HEMA2,
AT4G22217, AT2G40350, AT2G03550, AT3G06070, IAA11, HAT2, AT3G22510, HSP101, AT5G40800, AT-HSFA7B, MGT10, ATAF1, APK2B, AT5G01260, AT5G16460, SUVR4, AT1G28395, ERF38, AT3G04040, AT1G54740, ORA47, AT5G44310, IAA30, COR27, AT5G27470,
AT5G04270, AT1G70750, GSTU9, AT2G46308, AT2G22180, AT1G22160, AT4G33905, AT4G29610, AT4G13245, bZIP, RABA2c, AtLEA4-1, AT2G32220, AT5G16120, NUDX25, NTMC2T6.2, AT2G21780, TMAC2, FEI1, FOP1, SKIP1, DSI-1VOC, ROC3, AT5G10400, AT1G64010,
DFR, AT3G56750, XID, AT4G23050, ABI2, AT1G68440, TRP1, AT3G17680, PPa2, AT5G38130, AT1G67360, YUC8, AILP1, ERD10, AT4G37480, AT4G15620, PSBTN, AT1G67856, AT2G09970, AT1G76185, EXPA20, AT1G67310, AT4G13010, AT1G62270, AFP3,
SBPASE, NCED9, AT3G56320, CPR5, AT3G48515, AT1G05805, RAD4, AT5G49110, HAI2, AS1, AT1G21940, GUN5, AT1G54860, LEA7, AT3G15548, AT1G66890, AT2G38840, AT1G23040, AT1G17232, AT1G01490, AT5G52420, AT1G54870, MIPS3, AT5G15845, AT5G54165,
RLP21, AT4G30770, AT1G25422, GolS10, AT3G60540, TAF14, ASG1, AT1G80555, OHP, MT1A, AT3G51250, AT5G28060, AT3G50860, PABN1, AT5G25100, STR18, AT3G49830, AT5G58575, CPL3, AT4G12700, AT4G23490, AT2G35795, AT2G19210, AT5G42440, AT1G18900,
MTP11, GDPD2, AT2G34620, ATTPPA, AT4G13840, AT3G04250, CDT1B, ACR1, NIMIN1, MYB61, AT2G34590, SHV3, AT4G25660, AT5G50360, MAPKKK16, AT4G09110, AT4G00840, AT5G46670, AT5G28500, AT3G53040, AT1G30130, UPF3, BBX28, AT3G19274, AT1G22510,
HTA8, AT4G32295, SEX4, AT4G30500, EDA8, AT4G00810, RGF6, SUC2, AT3G04860, MPK5, EDA6, RING, AT3G01860, AT4G16660, AT1G24130, HAE, LHCA1, AtRZ-1c, FER3, GB1, AT3G48940, ICK1, SYN2, NHX3, CHR17,
SBT4.13, AT3G22100, AT1G14345, BES1, NAC089, AT3G09540, PSY1, AT5G08360, AT1G02700, AT3G58980, AT4G09060, AT1G01840, AT1G47970, AT4G19190, EDA12, Tic22-III, YSL5, DWA3, AT3G09140, AT1G23830, AT2G32315, AT1G11020, AT1G11960, AT3G06780, CKL6,
AT2G37650, AT5G51000, MIR777, FAP1, LTP3, AT3G62710, AT2G43018, AAP7, AT3G56580, AT5G16210, MCCA, AT5G07740, GPAT7, AT1G10150, GPAT8, AT2G21960, MSL2, MCM8, TIN1, AGL14, AT1G20180, AT5G09940, AT3G06840, AT4G18230, STY1,
AT1G77145, SARA1A, KCO5, CIPK15, AT1G50732, CYP79A4P, AT3G15440, AT3G57890, AT1G76440, AT4G34630, CYP71A15, AT1G11480, AT5G64910, AT1G29870, AT3G26000, AT5G01075, AT4G30620, AT1G02670, HDG10, AT4G19550, AT3G07480, AT5G28160, CYP71B34, RABA1c, AT3G53390,
CYP71B35, AT3G47160, ALDH5F1, AT3G15357, AT5G08139, AT3G15090, UP6, AT3G48440, AT3G54680, AT5G15950, AT4G32760, AT5G57230, AT1G76450, AT5G40855, AT3G52110, AT2G13547, AT3G49540, EDA4, PSBO1, AT5G44720, BEH2, MAPKKK17, PHO2, AT4G00040, IAA33,
HON4, AT1G74290, MGP3, AT3G02330, PSRP5, LHCB4.1, AT2G46640, AT3G05425, AT4G01860, AT3G11470, AT1G72510, FKF1, GRF3, AT5G46390, AT5G18450, AT3G22910, AT1G78790, AT5G35380, EMB1968, AT5G22580, XTH7, AT1G28680, AT1G29060, AT1G13755, AT2G47390,
UGT84A2, AT1G22850, AT1G43770, AT3G03550, DREB1A, AT1G34630, AT5G53440, MRL1, AT1G03040, CNX1, SS4, AT5G48320, AT4G27290, LHCB2.3, AT3G53294, WIN2, AT4G09630, AT1G74860, SPHK1, AT5G65260, PARC6, ENP, AT2G40400, AT5G67455, AT3G48510,
AT1G12130, AT5G35660, AT2G36895, EXLA2, DAW1, AT1G02816, TPR3, DAL1, AT5G27920, PRK1, AT3G15250, AT3G61960, GH9A3, UGT75B2, LHY, AT2G47780, AT5G15948, ORG1, PSI-P, AT3G59765, HSFA3, PDX1.2, SAC8, YLMG2, ATB' BETA,
CAX7, FBP, MYBC1, AT1G76050, AT1G53600, AT5G55180, AK-HSDH I, WOX5, AT4G09649, HY2, AT5G46620, AT5G65900, AT5G53270, AT5G65290, AT3G55700, AT4G02690, AT5G49555, LEA, HMGB3, AT5G45280, SPPA, AT1G10350, AT5G47180, IMK2, AT5G03990,
AT1G52905, AT5G49100, AT3G09100, ARL, AT3G45750, AT4G32105, MYB116, AT4G03100, AT2G24020, AT1G77770, CW9, AT3G31910, AT2G23390, AT5G19930, AT5G05330, AT4G15240, SIP2, AT2G01580, AT5G14450, ABA1, CYCP1;1, PD1, ACT12, AT5G04920, AT3G27025,
ABCA12, AT2G01023, PUB18, AT1G12630, AT3G59052, HSF3, SGF29a, AT2G31130, AT3G50690, AT5G64850, I-2, AT3G21460, RAD23C, DUF6, SYP41, SEC22, BARD1, AT4G30490, AT4G17540, ICL, AT1G44080, ATG18B, PYRB, ATATH8, AT4G22000,
AT5G18630, AT4G18220, AT3G16700, AT4G39700, PER1, ABCB3, AT3G54625, AT1G20225, NAC3, AT2G39280, AT1G30630, PSAN, AT5G55580, AT4G30060, AT5G49280, LHCA2, VPS41, AT5G15500, AT3G05193, AT1G12570, AT3G03180, AT3G10595, GAUT4, FMO GS-OX1, AT4G01330,
NQR, PSBQA, AT4G06534, AT2G39320, AT3G54760, AT1G07030, PSB27, ddf2, AT3G53170, AT1G07175, AT1G11070, AT2G34450, MEE67, EMB3126, ATG8E, MGT7, XTH9, AT3G51730, GAMMA-VPE, AT3G27680, IRX9-L, AT3G59330, AT3G13180, AT5G43400, FZL,
KING1, AT3G23700, BGLU43, AT5G10980, CCD8, SPS1, AT2G42660, NPR3, AT1G52800, TBL22, AT3G48390, AT2G18876, AT1G21975, STV1, SWEET14, RGLG3, AT1G09480, AGL17, AT5G57760, AT1G18270, AT3G48830, SWEET13, TIM17-1, DTA2, AT2G20250,
AT3G25400, AT2G45610, AT1G15330, AT5G59140, AT1G18320, TIL, MIR158b, AT5G05210, AT2G37190, CYCB2;3, PETE1, AT3G43291, AT3G06280, AT1G01830, Hrd1B, AT4G24231, KICP-02, SKIP6, AT1G03260, AT2G29628, PROPEP3, AT4G12432, LPAT5, AT4G16500, AT5G02950,
PIF4, AT5G01200, GASA3, ORP1C, RAB1A, LIL3:2, LDOX, AT1G09812, HEME2, UBQ10, SRS4, AT2G25430, MIPS2, AT1G73980, AT5G67220, AT3G53670, RPI2, AT2G28990, AT4G39050, AT5G22170, AT4G11560, GPX8, AT4G10955, AT3G24190, PTAC5,
ETFQO, AT1G56460, NAP7, UXS5, RAB28, PDLP6, EX1, AT2G24440, HRD, AT3G52105, AT2G44304, AT5G38200, AT2G28940, AT4G30250, CAB2, CRY3, KAI2, PERK14, AT1G73160, AT2G37195, AT5G51730, AT5G39560, MTHSC70-2, MYB3, AT5G01850,
AT1G54310, AT5G54970, CIPK12, AT3G32896, STY17, LHCA4, AT5G18470, AT1G55265, AT5G22730, AT1G53560, AT1G20280, AT1G11145, MPK20, AT2G46290, HON5, AT3G08790, AT5G02940, AT4G29400, GRP2B, ERD2, AT1G67365, AT5G60630, AT2G45630, NS1, AT5G42570,
DREB2C, ALY2, AT1G13470, NYE1, p24delta5, AT2G37290, PHB5, ATSPO11-1, TRX-M4, ERD9, AT5G19390, AT3G54460, VHA-A2, AT5G64430, AAH, AT1G03180, ATG8G, AT5G40670, AT5G06970, AT1G11930, AT2G39260, AT1G64065, AT3G12685, AT1G78280, PPD1,
AT3G26440, NHO1, CIP1, ACA8, GTE3, HBP5, ARO2, AT2G18240, HTB2, AT5G23280, CLS, AQI, AT4G18920, AT1G52790, AT2G17590, RBCS3B, AT1G16740, SOL1, DRT112, NF-YA1, NUC-L1, FED A, COR15A, AT2G05765, AT5G04885,
SIG4, AT3G19340, SPHK2, CYP71B31, AT5G58400, BI1, AT2G15950, AT1G62181, SPA4, AT1G72190, BUB3.1, CRK41, AT5G61940, AT1G12600, HA11, AT5G65440, BEH3, AT2G37470, AT4G16510, AT2G27340, GCL1, AT4G24110, RD20, CSP3, AT5G59080,
AT3G15280, AT4G33540, AT3G22670, AT4G16180, AT3G59470, AT3G14140, MYB47, AT1G15730, CYP704A1, AT3G59500, IAA7, AT5G66770, AT5G54300, BBX31, AT5G42092, PSBO2, AT1G04560, AT4G18810, AT5G18590, AT2G21130, UMAMIT2, TCH3, AT3G15670, AT4G10740, CGLD27,
AT5G57100, AT1G08040, LHB1B2, GRF8, AT3G53470, AT2G26511, CINV1, AT1G07660, ORA59, AT4G22592, AT2G13450, AT5G46630, FIB, AT1G19530, AT1G18310, AT3G17500, MIR159a, APPR6, COR314-TM2, AT1G76878, AT5G45480, AT1G12070, AT4G14315, NET2C, PTAC12,
AT1G56165, AT5G40860, AT3G11800, AT1G79630, GAMMA-TIP, AT2G12935, AT5G18390, AT2G01554, AT2G16490, AT5G52950, AT4G11355, AT5G50136, AT2G28730, AT1G48953, AT2G31585, AT2G37880, AT3G22053, EDL1, GG1, AT2G20670, RLP14, AT2G38610, PEI1, AT5G29560, AT5G44260,
BGLU28, AT1G25570, PCL1, AT4G19480, GALS2, ALPHA-VPE, AT5G24710, AT3G21600, GAPCP-2, BCE2, AT4G18090, AT5G10340, DAA1, AT5G64710, EMB975, AT4G27840, AT4G27530, RAP2.9, AT2G41190, AT5G57610, MIR169g, AT1G28540, AT4G12680, AT3G46904, AFH1,
AT5G22788, AT2G45820, AT1G15290, RUP1, GH3.1, XBAT33, AT4G25690, AT1G77480, MAPKKK18, AT3G54940, HHP3, AT3G57970, BAM2, AT1G21670, NAC019, AT3G59670, AT1G27000, IWS1, AT3G11415, AT5G25070, AT1G20110, AT1G34420, AT1G27470, AT3G51750, Lhca5,
BBX10, AT4G27657, AT1G73130, RKP, AT1G73920, AT3G28690, AT1G73570, AT4G06688, AT5G16990, AT5G61190, AT4G37380, AT3G13740, G6PD6, AT3G47020, NF-YC2, ALDH2C4, AT2G40640, CLA1, PSBP-2, AT2G03810, ERF8, AT2G21720, AT1G80570, AT4G38700, PANK1,
AT4G13400, GTL1, AT1G60200, ARA-2, AT3G63460, GI, LTO1, AT1G21680, AT2G42950, PI4K GAMMA 7, AT3G53640, AT3G02390, ABCC13, AGP2, BAG2, AT2G20760, UGT84A1, AT3G42380, AT2G17850, HAB1, AT2G19410, AT4G26810, TIR1, SEC61 BETA, CKX5,
AOX2, AT4G16540, GCL2, CYP86A7, AT4G40065, AT3G52470, AT5G41060, AT4G08330, CRK3, AT5G52500, AT2G38740, AT2G39950, AT2G43340, MIR165a, TRM6, ZIP7, AT1G48120, AT2G40600, AT1G57600, RALFL21, AT5G63640, AT2G42220, ZIF1, GLYI7, SAMTL,
AT3G58450, AT1G78995, AT5G02811, AT4G37420, AT5G17560, MBD4, DIN4, AT1G56500, RLP31, AAPT1, AT3G27360, AT5G42050, AT1G79780, AT5G61100, AT2G24130, AT2G21040, MC4, ERD14, LACS8, AT3G16990, AT2G36140, G2484-1, AT1G75770, MIR158a, BCAT-2,
AT4G31330, AT5G18910, RPL23AA, SWI1, DHDPS1, AT1G28280, AT4G01883, AT4G18590, AT2G10602, AT3G25240, AT2G24420, AT5G15853, AT3G49270, CYP71B23, AT3G07250, AT5G65950, CDF1, AT3G09690, AT1G04420, AT3G19085, AT2G31790, GAUT6, AT3G19390, CAMBP25, RPA70C,
CPL2, CBF2, UGP1, CYCT1;2, AT5G55040, RMA1, AT4G31150, WRKY51, AT1G10020, AT4G04650, AAE17, AT1G70949, AT1G05350, PSAE-1, AT3G07730, AT3G14870, ZW9, ASML2, COL4, G3Pp4, AGL41, AT5G49320, AT1G31270, KLCR2, AT1G16290,
AT1G52990, UGT78D3, AT5G63500, iqd32, AT4G14500, AT1G15170, CAD5, AT1G42480, AT5G38510, AT1G03520, AT1G21326, ATERDJ3B, AT3G22250, AT1G15045, AT4G39838, AT4G11175, AT3G25233, RDM1, AT1G14205, ENDO5, AT4G35130, PSAG, AT2G18090, AT4G03340, ZKT,
AT1G73020, PIRL1, AT5G15180, RSZ21, AT3G13525, TZP, AT5G47070, AT1G72290, AT1G03050, AT1G67910, PIMT2, ATECP31, HMGA, AT1G80170, AT1G54930, PTI1-4, AT3G08780, PUM5, NAC102, AT4G37895, AT3G55840, LTP4, UPL7, TRFL3, AT2G46550,
AT2G40860, AT3G50845, AT1G64020, SRG3, CP12-1, TCP11, AT5G17262, CCP1, AT2G15555, EPC1, AT4G32330, AT1G61970, ckl4, AT5G18920, AT3G19000, ABCG16, ABCF2, AT4G11910, AT2G36261, AT1G20890, AT1G14490, AT5G66780, AT5G23890, DREB2B, AT4G18815,
AT3G08020, AT3G63340, AT2G36670, SCPL49, AT2G05642, AT5G51110, AT4G15120, LHCB2.2, AT1G06010, IKU1, AT2G40290, AT5G07090, SKP2B, AT2G48030, AT1G17630, AT2G40310, PDH-E1 BETA, AT1G78140, AT2G44230, UNE11, AT2G46787, ATAF2, HAI1, AT5G67460, AT2G39170,
NTMC2T5.1, PTAC16, AT5G10580, AT3G46720, AT5G39535, GR1, AT3G08670, PAO3, AT1G78070, SDR5, ABCB24, AT3G53668, AT1G54640, PP2-A15, S6K2, AT1G01670, AT1G43580, IMPL2, AT5G39240, DL1E, TET4, AT1G75730, AT1G09470, NOF1, AT1G30660,
GLCAK, AT4G01810, PSBQ-2, AOX1A, AT5G01030, AT4G20760, AT1G70280, AT4G09840, AT5G64220, TET13, PSAT1, CESA1, PSB28, TLP-3, AT5G66520, RVE2, AT3G20820, AT2G18340, AT1G64470, AT3G61260, AT1G15175, ABCG7, ZF2, CYCD3;3, AT1G22320,
NET3A, AT1G33600, AT3G24840, ERO1, CPSRP54, AT1G10090, KAT2, TAPX, AT1G02074, AT1G70590, CSN5B, HDG12, AT5G66120, AT5G24170, ALMT1, NAGK, PHB1, BRCA2B, AT3G22710, GLN1;5, BXL3, RLP22, FER2, AT5G21222, MCC1,
AT3G12320, AT1G15165, AT1G24350, SEP3, AT3G29033, CAX3, FIM1, AT1G27670, DAU2, AT1G04985, FDH, AT3G27250, NAC053, KAB1, EXLA3, AT5G63190, AT3G13310, TDP1, NUDT2, AT2G35880, AT4G38401, AT5G14260, AT2G29430, AT1G01240, SPL5,
AT2G37660, AT1G52220, PDAT, AT5G10080, MEE31, AT5G46380, AT1G22600, AT5G06980, AT1G21790, PHR1, AT4G19130, IQD5, AT5G66580, TUA6, EOL1, BAK1, AT3G61560, CPI1, AT4G16490, AT2G18540, TGA3, AT4G21926, AT2G28920, c-NAD-MDH1, LHCB6,
GSTU1, AT1G23710, AT1G63290, SIP4, AT5G45200, ADH1, FBA1, AT3G10915, AT5G06865, APR1, FUS9, AT1G54095, AT1G20100, SYP43, AT3G46020, AT2G29070, AT4G05523, SAH7, AT4G13530, AT1G67785, AT1G15830, AT1G28830, AT5G36210, AT5G66340, SDG11,
AT1G52680, AT2G31850, AT3G20170, AT3G63020, AT5G66050, BIP2, AT1G18360, DEAR2, APE1, AT4G01925, APR2, CAD9, ROPGEF1, AT4G14530, PLP3a, AT2G20784, ADT5, WIP2, ATOEP16-2, M10, AT5G55045, AT3G56600, AT2G45720, ftsh10, RAP2.6,
AT5G25550, AT5G14440, AT4G11180, CRSH, ALY1, PYL12, CIPK8, ABCA11, AT1G72820, AT1G03030, KINESIN-12B, BBD1, AT4G02370, AT3G52230, AT3G61290, PGP1, AT3G14330, PSBW, NDB3, AT3G27809, AT2G39980, SNRK2.3, STP14, AT2G21030, AT4G02005,
HCA2, AT1G74320, AT4G05071, PSAD-2, AT5G66568, AT1G33610, AMY3, EXL4, KIN10, AT5G05250, bZIP5, HEME1, AT2G23118, AT1G63880, AT1G18740, AT5G53810, AT4G09647, NAC025, AT5G62420, HPR, AT1G80610, AIRP2, AT5G18340, AT1G69890, WRKY35,
PREP1, AT5G56040, AUG6, AT1G68300, AT1G37010, AT5G64180, AT4G11570, AT5G35450, AT2G19320, AT3G56160, RHC1A, HSL1, LPA3, HSC70-1, AT4G06701, AT3G12150, AT3G60510, AT3G25880, ROPGEF6, AT5G61510, AT1G68430, AT1G71710, AT1G64185, AT2G22080, AT1G22767,
AT5G11990, AT4G12370, ABCB28, SFH12, AT2G17960, AT1G67920, AT5G40660, BSK3, AT2G01275, AT4G02860, AT5G28620, AT3G24612, AT5G48610, COL2, AT5G25080, AT4G33560, AT1G26665, DJ1B, PRIN2, AT2G32320, AT2G23400, EXPA2, AT4G02110, AT3G50910, RIBA2,
AFP2, RD26, AT4G09750, AT1G30320, NOL, AT4G04957, UPL4, ATERDJ3A, HTB11, AT1G61790, AT3G18360, AT1G73170, AT1G52347, AT1G75740, AT3G48820, AT3G18350, AT2G18193, GEA6, AT3G20640, AT2G14510, AT3G61690, AT4G15470, AT5G61830, AT3G05460, AT4G02940,
PLAT2, AT1G73120, BETA-OHASE 2, AT1G07080, OXS2, AT5G51010, PRA1.A3, AT4G22240, AT3G11780, EIF4B2, Cpn60beta3, ABCG1, LBD41, AT2G21860, AT5G48655, AT5G02580, AT5G65166, IMPA-4, GH3.3, AT1G13650, AT1G75210, AT1G12990, AT1G25300, AT1G18460, AT4G11845,
AT3G28430, AT5G02160, AT5G49138, FRUCT5, AT1G69800, DAN1, AT1G04990, AT2G27310, RLP1, AT4G31510, ECA4, INT1, AT5G47550, SK21, WOX13, CIPK16, WNK4, AT3G08960, FUT4, ATSK12, AT5G22470, AT2G23790, AT3G15200, AT2G25530, AT3G58440,
AFB4, AT1G52855, RPS2, AT5G37710, ABA3, SUC1, CRU2, RPL3P, UGE1, SHL1, AT3G50850, EMF1, TIC, AT1G79529, DEG4, GolS2, PBS2, AT2G43390, AT1G69210, AT4G25580, AT2G38000, AGL101, MRH1, AT5G07360, LHT7,
FRS11, GAPCP-1, AT3G10750, AT2G26380, DHAR3, AT4G29950, OFP3, AT2G03250, AT5G58570, MAPKKK14, AT3G09490, ALB3, AT5G42290, MIR2111b, NDF5, HMGB6, AT5G45690, AT3G61870, AT4G38410, AT2G01600, AT3G29075, FD1
